SRPRA (Homo sapiens): relations recorded in curated interaction databases

SRPRA interacts with ACP3 (BioGRID) [PMID 28675297]; AGO2 (BioGRID) [PMID 29955039]; ALK (IntAct/BioGRID) [PMID 35384245]; ANPEP (BioGRID) [PMID 34709727]; ANXA13 (IntAct/BioGRID) [PMID 28514442, 33961781]; AQP3 (BioGRID) [PMID 33961781]; ARF6 (BioGRID) [PMID 34079125, 35844135]; ARHGEF10L (BioGRID) [PMID 32203420]; ARL1 (BioGRID) [PMID 35844135]; ARL5A (BioGRID) [PMID 35844135]; ASPH (BioGRID) [PMID 35271311]; ATP1A3 (BioGRID) [PMID 33961781]; ATP2A1 (BioGRID) [PMID 34079125]; ATP2B1 (IntAct/BioGRID) [PMID 26496610]; AXL (IntAct/BioGRID) [PMID 35384245]; B3GAT1 (BioGRID) [PMID 34079125]; BCAP31 (BioGRID) [PMID 34079125]; BET1 (IntAct/BioGRID) [PMID 29568061]; BRD7 (BioGRID) [PMID 30940648]; C3orf52 (BioGRID) [PMID 33961781]; C9orf78 (BioGRID) [PMID 35241646]; CA9 (BioGRID) [PMID 28692057]; CANX (IntAct/BioGRID) [PMID 29568061]; CAPRIN1 (BioGRID) [PMID 35271311]; CCDC47 (BioGRID) [PMID 35271311].
SRPRA interacts with CCDC6 (BioGRID) [PMID 35384245]; CCDC61 (IntAct/BioGRID) [PMID 26496610]; CD274 (BioGRID) [PMID 32941674]; CDC42 (BioGRID) [PMID 31871319]; CFTR (IntAct) [PMID 36012204]; CHMP4B (BioGRID) [PMID 31586073]; CIT (BioGRID) [PMID 31586073]; CKAP4 (BioGRID) [PMID 34079125]; CLEC4D (BioGRID) [PMID 34709727]; CLEC4E (BioGRID) [PMID 34709727]; CLUAP1 (BioGRID) [PMID 29615496]; COPS5 (BioGRID) [PMID 31950832]; COX14 (IntAct/BioGRID) [PMID 29568061]; CTBP1 (IntAct) [PMID 31041561]; CUL3 (BioGRID) [PMID 35563538]; CXADR (BioGRID) [PMID 34079125]; CYB5A (BioGRID) [PMID 35271311]; CYP2C9 (BioGRID) [PMID 34079125]; DDR2 (IntAct/BioGRID) [PMID 35384245]; DDRGK1 (IntAct/BioGRID) [PMID 26186194, 28514442, 32807901, 33961781]; DERL1 (BioGRID) [PMID 34079125]; DHFR2 (BioGRID) [PMID 34079125]; DNAJC1 (BioGRID) [PMID 33957083]; DNAJC16 (BioGRID) [PMID 33957083]; DNAJC25 (BioGRID) [PMID 33957083].
SRPRA interacts with DPP4 (BioGRID) [PMID 34709727]; DUSP22 (BioGRID) [PMID 27432908]; DUSP6 (BioGRID) [PMID 27432908]; E2F1 (BIND) [PMID 12629508]; EDEM3 (BioGRID) [PMID 28366632]; EFTUD2 (BioGRID) [PMID 28515276]; EGFR (IntAct/BioGRID) [PMID 24797263, 35384245]; ELOVL5 (BioGRID) [PMID 34079125]; EMD (BioGRID) [PMID 34079125]; EPHA8 (IntAct/BioGRID) [PMID 35384245]; ERBB3 (IntAct/BioGRID) [PMID 35384245]; ERGIC1 (BioGRID) [PMID 34079125]; ERGIC2 (BioGRID) [PMID 34079125]; ESR1 (IntAct/BioGRID) [PMID 31527615]; ESR2 (BioGRID) [PMID 29509190]; EVA1B (BioGRID) [PMID 33961781]; EVC2 (IntAct/BioGRID) [PMID 26638075]; FAS (BioGRID) [PMID 34917906]; FGFR1 (IntAct/BioGRID) [PMID 35384245]; FGFR3 (IntAct/BioGRID) [PMID 35384245]; FKBP8 (BioGRID) [PMID 32877691]; FLT1 (IntAct/BioGRID) [PMID 35384245]; FLT3 (IntAct/BioGRID) [PMID 35384245]; FLT4 (IntAct/BioGRID) [PMID 35384245]; FZR1 (BioGRID) [PMID 33306668].
SRPRA interacts with G3BP1 (IntAct) [PMID 34901782]; GATAD1 (BioGRID) [PMID 35271311]; GGH (BioGRID) [PMID 33961781]; GJA1 (BioGRID) [PMID 34079125]; GJD3 (BioGRID) [PMID 34079125]; GP9 (BioGRID) [PMID 33961781]; GPR182 (BioGRID) [PMID 33961781]; GPRC5D (BioGRID) [PMID 33961781]; H4C1 (BioGRID) [PMID 30804502]; H4C11 (BioGRID) [PMID 30804502]; H4C12 (BioGRID) [PMID 30804502]; H4C13 (BioGRID) [PMID 30804502]; H4C14 (BioGRID) [PMID 30804502]; H4C15 (BioGRID) [PMID 30804502]; H4C16 (BioGRID) [PMID 30804502]; H4C2 (BioGRID) [PMID 30804502]; H4C3 (BioGRID) [PMID 30804502]; H4C4 (BioGRID) [PMID 30804502]; H4C5 (BioGRID) [PMID 30804502]; H4C6 (BioGRID) [PMID 30804502]; H4C8 (BioGRID) [PMID 30804502]; H4C9 (BioGRID) [PMID 30804502]; HDAC1 (IntAct/BioGRID) [PMID 26496610]; HDAC6 (BioGRID) [PMID 35676659]; HLA-DQA1 (BioGRID) [PMID 33961781].
SRPRA interacts with HNF4A (BIND) [PMID 14988562]; HRAS (IntAct) [PMID 30194290]; HSCB (IntAct/BioGRID) [PMID 28380382]; HSD17B11 (BioGRID) [PMID 34079125]; HSD3B7 (BioGRID) [PMID 34079125]; IGF1R (IntAct/BioGRID) [PMID 35384245]; IL27RA (IntAct/BioGRID) [PMID 28514442, 33961781]; INSR (IntAct/BioGRID) [PMID 35384245]; INSRR (IntAct/BioGRID) [PMID 35384245]; INTS14 (IntAct/BioGRID) [PMID 26496610]; IQSEC1 (IntAct/BioGRID) [PMID 26496610]; ITLN1 (BioGRID) [PMID 33961781]; JUN (IntAct) [PMID 25609649]; KATNA1 (IntAct/BioGRID) [PMID 26496610]; KCNK1 (BioGRID) [PMID 33961781]; KIAA2013 (IntAct/BioGRID) [PMID 26496610]; KRAS (IntAct/BioGRID) [PMID 30194290, 34079125]; LAMP1 (IntAct/BioGRID) [PMID 29568061, 34079125]; LAMP2 (BioGRID) [PMID 33961781, 34079125]; LAMP3 (BioGRID) [PMID 34079125]; LMAN1 (BioGRID) [PMID 34079125]; LMBR1L (BioGRID) [PMID 31073040]; LMNA (IntAct/BioGRID) [PMID 29568061, 34079125]; LMNB1 (BioGRID) [PMID 34079125]; LNPK (BioGRID) [PMID 34079125].
SRPRA interacts with LRRC59 (BioGRID) [PMID 34079125]; LRRK2 (IntAct) [PMID 31046837]; LRRN4CL (BioGRID) [PMID 33961781]; MAD2L2 (BioGRID) [PMID 30154076]; MAGEA8 (BioGRID) [PMID 33961781]; MAP3K4 (IntAct/BioGRID) [PMID 26496610]; MAPT (BioGRID) [PMID 36634849]; MARCKS (BioGRID) [PMID 34079125]; MAX (BIND) [PMID 12808131]; MERTK (IntAct/BioGRID) [PMID 35384245]; MFSD4A (BioGRID) [PMID 33961781]; MKI67 (IntAct/BioGRID) [PMID 26949251]; MOB3C (BioGRID) [PMID 37536630]; MOSPD2 (BioGRID) [PMID 35271311]; MUSK (IntAct/BioGRID) [PMID 35384245]; MYC (BIND/BioGRID) [PMID 12808131, 36424410]; NAA15 (IntAct/BioGRID) [PMID 26496610]; NF2 (BioGRID) [PMID 26549023]; NIPAL1 (BioGRID) [PMID 33961781]; NR2C2 (BioGRID) [PMID 30463901]; NRAS (IntAct/BioGRID) [PMID 30194290]; NTRK1 (IntAct/BioGRID) [PMID 25921289, 35384245]; NTRK3 (IntAct/BioGRID) [PMID 35384245]; NUP155 (BioGRID) [PMID 34079125]; OTULINL (BioGRID) [PMID 31056421].
SRPRA interacts with P2RY6 (BioGRID) [PMID 30833792]; PANX1 (BioGRID) [PMID 34079125]; PCDHGB5 (BioGRID) [PMID 33961781]; PCDHGC4 (BioGRID) [PMID 33961781]; PCM1 (BioGRID) [PMID 35384245]; PDF (IntAct/BioGRID) [PMID 26496610]; PIK3IP1 (BioGRID) [PMID 33961781]; PKD2 (IntAct/BioGRID) [PMID 26496610]; PLAC9 (BioGRID) [PMID 33961781]; PLD2 (BioGRID) [PMID 35007762]; PLD3 (BioGRID) [PMID 35007762]; PLD6 (BioGRID) [PMID 35007762]; PLEKHA4 (BioGRID) [PMID 31091453]; PML (BioGRID) [PMID 34795231]; POMK (IntAct/BioGRID) [PMID 32707033]; POR (BioGRID) [PMID 35271311]; PPP6R1 (IntAct/BioGRID) [PMID 24255178]; PRKN (BioGRID) [PMID 35256949, 35509820]; PRSS23 (IntAct/BioGRID) [PMID 26496610]; PSPC1 (BioGRID) [PMID 35271311]; PTPN1 (BioGRID) [PMID 32877691]; PXMP2 (BioGRID) [PMID 34079125]; RAB11A (BioGRID) [PMID 34079125]; RAB35 (BioGRID) [PMID 34079125]; RAB3B (BioGRID) [PMID 34079125].
SRPRA interacts with RAB4A (BioGRID) [PMID 34079125]; RAB5A (BioGRID) [PMID 34079125]; RAB5C (BioGRID) [PMID 34079125]; RAB7A (BioGRID) [PMID 34432599]; RAB9A (BioGRID) [PMID 34079125]; RAC1 (BioGRID) [PMID 31871319]; RAC2 (BioGRID) [PMID 31871319]; RAC3 (BioGRID) [PMID 31871319]; RAF1 (BioGRID) [PMID 36244648]; RB1 (BIND) [PMID 12629508]; RBM42 (BioGRID) [PMID 35271311]; RBM8A (BioGRID) [PMID 35271311]; REEP5 (BioGRID) [PMID 34079125]; RET (IntAct/BioGRID) [PMID 35384245]; RHBDD1 (BioGRID) [PMID 31177093]; RHBDF2 (BioGRID) [PMID 31177093]; RHOA (BioGRID) [PMID 31871319]; RHOC (BioGRID) [PMID 31871319]; RHOD (BioGRID) [PMID 31871319]; RHOF (BioGRID) [PMID 31871319]; RHOG (BioGRID) [PMID 31871319]; RIGI (BioGRID) [PMID 32513696]; RIPK4 (IntAct/BioGRID) [PMID 26972000]; RMC1 (IntAct/BioGRID) [PMID 33144569]; RMDN3 (BioGRID) [PMID 32877691].
SRPRA interacts with RND2 (BioGRID) [PMID 31871319]; RNF123 (BioGRID) [PMID 29676528]; RNF213 (BioGRID) [PMID 30833792]; ROR1 (IntAct/BioGRID) [PMID 35384245]; ROR2 (IntAct/BioGRID) [PMID 35384245]; ROS1 (IntAct/BioGRID) [PMID 35384245]; RPL10 (IntAct/BioGRID) [PMID 26496610]; RPL10A (BioGRID) [PMID 21988832]; RPL19 (BioGRID) [PMID 35271311]; RPL31 (BioGRID) [PMID 34079125]; RPL4 (BioGRID) [PMID 35271311]; RPL5 (BioGRID) [PMID 35271311]; RPN1 (BioGRID) [PMID 34079125]; RPN2 (BioGRID) [PMID 34079125]; RPS16 (BioGRID) [PMID 35271311]; RPS6KA2 (BioGRID) [PMID 31678930]; RUSC2 (IntAct/HPRD) [PMID 16169070]; SAAL1 (BioGRID) [PMID 33961781]; SAR1A (BioGRID) [PMID 35844135]; SAR1B (BioGRID) [PMID 35844135]; SEC61B (BioGRID) [PMID 34079125]; SEC62 (BioGRID) [PMID 32788342, 34079125]; SEC63 (BioGRID) [PMID 33957083]; SLC25A46 (BioGRID) [PMID 32877691]; SLC39A12 (IntAct/BioGRID) [PMID 28514442, 33961781].
SRPRA interacts with SLC39A9 (IntAct/BioGRID) [PMID 28514442, 33961781]; SNCA (BioGRID) [PMID 36634849]; SPICE1 (IntAct/BioGRID) [PMID 26496610]; SPSB2 (BioGRID) [PMID 33961781]; SPSB4 (BioGRID) [PMID 33961781]; SQSTM1 (BioGRID) [PMID 30581152]; SRP19 (BioGRID) [PMID 35271311]; SRP68 (BioGRID) [PMID 35271311]; SRP72 (BioGRID) [PMID 35271311]; SRP9 (BioGRID) [PMID 35271311]; SRPRB (IntAct/BioGRID) [PMID 26186194, 26344197, 26496610, 28514442, 33961781, 35271311]; SSR1 (BioGRID) [PMID 34079125]; SSR2 (BioGRID/HPRD) [PMID 3021779]; ST7 (BioGRID) [PMID 29395067]; STAU1 (BioGRID) [PMID 36232890]; STIM1 (BioGRID) [PMID 34079125]; STT3B (IntAct) [PMID 35384245]; STX4 (BioGRID) [PMID 34079125]; STX6 (BioGRID) [PMID 34079125]; STX7 (BioGRID) [PMID 34079125]; STYK1 (IntAct/BioGRID) [PMID 35384245]; SYNE3 (BioGRID) [PMID 34079125]; SYP (BioGRID) [PMID 33961781]; SYT6 (BioGRID) [PMID 33961781]; SYVN1 (BioGRID) [PMID 31056421].
SRPRA interacts with TAF1 (BIND) [PMID 12808131]; TARBP2 (BioGRID) [PMID 24778252]; TCTN2 (IntAct/BioGRID) [PMID 26638075]; TCTN3 (IntAct/BioGRID) [PMID 26638075]; TFRC (BioGRID) [PMID 34709727]; TGOLN2 (IntAct/BioGRID) [PMID 29568061, 35696571]; THTPA (BioGRID) [PMID 33961781]; TIFAB (IntAct) [PMID 32101751]; TIPARP (BioGRID) [PMID 35439318]; TMEM17 (IntAct/BioGRID) [PMID 26638075]; TMEM182 (BioGRID) [PMID 33961781]; TMEM216 (IntAct/BioGRID) [PMID 26638075]; TMEM237 (IntAct/BioGRID) [PMID 26638075]; TMEM67 (IntAct/BioGRID) [PMID 26638075]; TMPO (BioGRID) [PMID 34079125]; TMPRSS11B (BioGRID) [PMID 34709727]; TMPRSS2 (BioGRID) [PMID 34709727]; TMT1A (BioGRID) [PMID 34079125]; TMX1 (BioGRID) [PMID 35271311]; TPTE (IntAct/BioGRID) [PMID 27880917]; TRIM67 (BioGRID) [PMID 36215168]; TRPC4AP (BioGRID) [PMID 26496610]; TUBA1A (IntAct/BioGRID) [PMID 29568061]; TYRO3 (BioGRID) [PMID 35384245]; UBE2M (BioGRID) [PMID 35271311].
SRPRA interacts with UBL4A (BioGRID) [PMID 23246001]; UBQLN2 (BioGRID) [PMID 30442662]; VIRMA (BioGRID) [PMID 29507755]; WDR5 (BioGRID) [PMID 33022573]; WWOX (BioGRID) [PMID 30619736]; XIAP (IntAct/BioGRID) [PMID 26496610]; ZDHHC17 (IntAct/BioGRID) [PMID 28514442, 33961781]; ZNF598 (BioGRID) [PMID 28685749]; ZRANB1 (BioGRID) [PMID 35944360].
SRPRA is in a complex with SRPRB (IntAct) [PMID 10859309, 14681455].